# KEGG_TIGHT_JUNCTION

Organism: Homo sapiens
Source: MSigDB 2026.2.Hs, KEGG legacy pathways

Tight junction. Epithelial tight junctions (TJs) are composed of at least three types of transmembrane protein -occludin, claudin and junctional adhesion molecules (JAMs)- and a cytoplasmic 'plaque' consisting of many different proteins that form large complexes. The transmembrane proteins mediate cell adhesion and are thought to constitute the intramembrane and paracellular diffusion barriers. The cytoplasmic 'plaque' contains three major multi-protein complexes consisting largely of scaffolding proteins, the ZO protein complex, the CRB3-Pals1-PATJ complex and the PAR-3-aPKC-PAR-6 complex. The ZO protein complex appears to organize the transmembrane proteins and couple them to other cytoplasmic proteins and to actin microfilaments. Two evolutionarily conserved protein complexes, the CRB3 and PAR complexes are involved in the establishment and maintenance of epithelial cell polarity. Besides these three protein complexes which seem to be constitutively associated at TJs, a number of proteins with different functions has been identified at TJs. These include additional scaffolding proteins like MUPP1 and MAGI-1, adaptor proteins, transcription regulators and RNA processing factors, regulatory proteins like small GTPases and G-proteins, kinases and phosphatases, and heat shock proteins. These are proposed to be involved in junction assembly, barrier regulation, gene transcription, and perhaps other, presently undefined pathways.

Members (132):
PRKCA, PRKCG, CLDN20, CTNNA1, CTTN, RRAS2, MYH4, CRB3, CLDN8, AMOTL1, CTNNA3, PRKCI, PPP2R2C, PARD6A, VAPA, EPB41L3, EPB41, CLDN15, AKT2, PRKCH, GNAI2, LLGL1, PPP2R1B, CLDN14, EPB41L2,
CLDN23, MAP3K20, MYH13, MAGI2, CLDN11, MYH6, MYH11, MYH8, MPDZ, PPP2R2B, MYL7, MYH1, PALS1, JAM2, TJP1, PPP2CA, EXOC3, CLDN5, CLDN3, MYL12A, CLDN4, PPP2CB, CLDN18, EPB41L1, PPP2R2A,
MYL11, CTNNA2, ACTN2, ASH1L, MYH9, RRAS, CSNK2A2, ACTN4, CLDN16, MYL5, MYH7, CLDN10, PRKCB, PARD3, GNAI3, ACTN3, PTEN, MYH15, RHOA, PARD6G, PRKCE, RAB13, MYL9, CSNK2A1, JAM3,
NRAS, HCLS1, EXOC4, IGSF5, CLDN7, CDK4, CLDN22, AKT1, MYH10, KRAS, CASK, MYH2, AKT3, CLDN6, CLDN9, HRAS, MYL10, OCLN, PARD6B, YBX3, TJAP1, SPTAN1, PRKCQ, SYMPK, YES1,
ACTN1, SRC, PPP2R2D, MYH3, PATJ, MYL2, CLDN17, CTNNB1, MAGI1, MYL12B, PRKCZ, CGN, F11R, MYH14, CDC42, ACTB, PRKCD, CLDN1, MYH7B, TJP2, MAGI3, RAB3B, MRAS, ACTG1, GNAI1,
CLDN19, CSNK2B, PPP2R1A, CLDN2, AFDN, LLGL2, TJP3

Exact source: hsa04530
